Organism: Canis lupus familiaris
Source: Gene Ontology annotations
Aspect: biological process
Evidence codes: IEA electronic annotation

Genes annotated directly (1):
- NOTCH2 (notch receptor 2): involved in, IEA

Further genes annotated to more specific terms (3):
MESP1, SOX17, ISL1

GO term: cell fate determination
The cellular developmental process involved in cell fate commitment that occurs after cell fate specification, in which a cell is irreversibly committed to a cellular developmental fate which is heritable on cell division.
Identifier: GO:0001709
Parent terms: is a cellular developmental process; part of cell fate commitment
Child terms with annotated genes: cardiac cell fate determination (3)
